GO term: energy derivation by oxidation of organic compounds
Species: Saccharomyces cerevisiae S288C
Database: Gene Ontology annotations
Description: The chemical reactions and pathways by which a cell derives energy from organic compounds; results in the oxidation of the compounds from which energy is released.
Identifier: GO:0015980
Synonyms: chemoorganotrophy
Parent terms: is a generation of precursor metabolites and energy
Child terms with annotated genes: energy reserve metabolic process (29); fermentation (35); cellular respiration (137)
Aspect: biological process
Evidence codes: IEA electronic annotation

Genes annotated directly (3):
- NDE1 (NADH-ubiquinone reductase (H(+)-translocating) NDE1): involved in, IEA
- NDE2 (NADH-ubiquinone reductase (H(+)-translocating) NDE2): involved in, IEA
- NDI1 (NADH-ubiquinone reductase (H(+)-translocating) NDI1): involved in, IEA

Further genes annotated to more specific terms (182):
SHP1, IDP3, PGM1, YFH1, RGI1, GPH1, GAC1, LAT1, PDB1, ALD5, QCR2, CIT1, ERR3, MBR1, SDH8, MDH1, YHL012W, MTC3, COX11, ACO1, AIF1, PDA1, SDH9, PPG1, ATP5,
TAZ1, CIR2, KGD1, OAR1, ATG3, SDH4, ATG21, PDC1, SHH4, YLR294C, ATP2, ADH1, GPM2, BI2, ISF1, AAC3, ERR1, AAG1, QCR7, TPI1, GIP2, SGA1, GSY2, GDS1, COX5A,
COX3, COQ5, KGD4, COX13, ALD6, FBA1, PGM2, YPI1, PGI1, BI3, UGP1, ADH5, COX7, HXK2, AI5_ALPHA, ALD2, GPM1, BDH2, ATG12, COX5B, MAM33, CDC19, LSC2, GDB1, QCR10,
COX2, ACS1, CIT2, PLN1, COX1, ALG7, RIP1, HSV2, ATG2, PYK2, CIT3, PDC5, ETR1, CYC1, HHT1, PFK2, CYC7, AI4, FBP1, AI2, RSF1, PDX1, COQ10, ADH2, IDH2,
COX12, LPD1, PYC1, PET20, NCA3, COX8, SLS1, PSD1, COB, MIX14, GLG2, MDH2, ALD4, DAK2, SDH5, CBP1, TDH2, DMO1, EMI2, ATP20, RGI2, KGD2, COX6, BDH1, JAC1,
PDC6, COX9, GLG1, ALG6, DAK1, PGK1, IDP1, SDH2, HXK1, ADH3, QCR9, GPM3, SDH3, ATG18, SHH3, PPA2, PAH1, ATG45, ADH4, ERR2, ENO1, GLC8, AAP1, GLK1, PUF3,
IDP2, MIX17, RIB3, PET9, FUM1, TDH1, AI3, MAE1, CYT1, HHT2, RMD9, SNX4, COR1, ENO2, ATP15, COX4, MDH3, PFK1, NCA2, GLC3, QCR8, GSY1, ACO2, PYC2, BI4,
NGK1, AAC1, LSC1, TDH3, IDH1, SDH1, QCR6
